microRNA set: Squamous cell carcinoma sinonasal
Species: Homo sapiens
Database: miEAA, MNDR precursor

microRNAs (1):
hsa-mir-34a
